microRNA set: GO0003743 translation initiation factor activity
Species: Homo sapiens
Database: miEAA, miRWalk GO mature

microRNAs (101):
hsa-miR-30b-5p hsa-miR-93-3p hsa-miR-320a-3p hsa-miR-197-3p hsa-miR-30a-5p hsa-miR-744-5p hsa-miR-615-3p hsa-miR-23b-5p hsa-miR-125b-5p hsa-miR-361-5p hsa-miR-877-3p hsa-miR-92b-3p hsa-miR-92a-3p hsa-miR-10b-5p hsa-miR-423-3p hsa-miR-151a-3p hsa-let-7b-5p hsa-miR-99a-5p hsa-miR-128-3p hsa-miR-96-5p hsa-miR-99b-3p hsa-miR-424-5p hsa-miR-34a-5p hsa-miR-196a-5p hsa-miR-215-5p
hsa-miR-141-3p hsa-let-7d hsa-miR-941 hsa-let-7g hsa-miR-652-3p hsa-miR-185-5p hsa-miR-342-5p hsa-miR-1260b hsa-let-7a-5p hsa-miR-320c hsa-miR-376a-3p hsa-miR-24-3p hsa-miR-149-5p hsa-miR-15b-5p hsa-miR-935 hsa-miR-769-5p hsa-miR-145-5p hsa-miR-455-3p hsa-miR-375-3p hsa-miR-148a-3p hsa-miR-1228-3p hsa-miR-193b-3p hsa-miR-181b-5p hsa-miR-340-3p hsa-miR-484
hsa-miR-345-5p hsa-miR-30d-5p hsa-miR-106a-5p hsa-miR-98-5p hsa-miR-331-3p hsa-miR-17-5p hsa-miR-124-3p hsa-miR-23b-3p hsa-miR-425-5p hsa-miR-20a-5p hsa-miR-378a-3p hsa-let-7i hsa-miR-192-5p hsa-miR-222-3p hsa-miR-106b-5p hsa-miR-760 hsa-miR-1229-3p hsa-miR-19b-3p hsa-miR-107 hsa-miR-7-5p hsa-miR-18a-3p hsa-miR-671-5p hsa-miR-27a-3p hsa-let-7e-5p hsa-miR-25-3p
hsa-miR-532-3p hsa-miR-21-5p hsa-miR-186-5p hsa-miR-324-3p hsa-miR-769-3p hsa-miR-151a-5p hsa-miR-26b-5p hsa-miR-363-3p hsa-miR-30c-5p hsa-let-7c-5p hsa-miR-1303 hsa-miR-221-3p hsa-miR-93-5p hsa-miR-29a-3p hsa-miR-1226-3p hsa-miR-10a-5p hsa-miR-16-5p hsa-let-7c hsa-miR-1-3p hsa-miR-155-5p hsa-miR-421 hsa-let-7f-5p hsa-miR-505-5p hsa-miR-106b-3p hsa-miR-378a-5p
hsa-miR-191-5p
